Organism: Mus musculus
Source: miEAA, NPInter precursor

microRNAs (3):
mmu-mir-150 mmu-mir-224 mmu-mir-455

microRNA set: Tacstd1
